Gene list: TG(24:0/22:0/20:2n6)
Species: Homo sapiens
Database: Harmonizome dataset HMDB Metabolites of Enzymes
Link: http://www.hmdb.ca/metabolites/HMDB47136
Set type: metabolite
Association: protein-metabolite associations by manual literature curation
Measurement: association by literature curation

Genes (34):
- CETP (cholesteryl ester transfer protein)
- LIPC (lipase C, hepatic type)
- APOE (apolipoprotein E)
- PNPLA3 (patatin like domain 3, 1-acylglycerol-3-phosphate O-acyltransferase)
- MTTP (microsomal triglyceride transfer protein)
- LIPG (lipase G, endothelial type)
- DGAT1 (diacylglycerol O-acyltransferase 1)
- LPL (lipoprotein lipase)
- APOB (apolipoprotein B)
- MOGAT3 (monoacylglycerol O-acyltransferase 3)
- MOGAT2 (monoacylglycerol O-acyltransferase 2)
- CPT1A (carnitine palmitoyltransferase 1A)
- PNLIP (pancreatic lipase)
- PNLIPRP1 (pancreatic lipase related protein 1)
- APOC3 (apolipoprotein C3)
- CEL (carboxyl ester lipase)
- CPT2 (carnitine palmitoyltransferase 2)
- LIPF (lipase F, gastric type)
- LIPA (lipase A, lysosomal acid type)
- LIPE (lipase E, hormone sensitive type)
- PNPLA4 (patatin like domain 4, phospholipase and triacylglycerol lipase)
- MOGAT1 (monoacylglycerol O-acyltransferase 1)
- CPT1B (carnitine palmitoyltransferase 1B)
- P4HB (prolyl 4-hydroxylase subunit beta)
- APOA4 (apolipoprotein A4)
- APOA1 (apolipoprotein A1)
- DGAT2 (diacylglycerol O-acyltransferase 2)
- APOA5 (apolipoprotein A5)
- CD36 (CD36 molecule (CD36 blood group))
- MGLL (monoglyceride lipase)
- PLB1 (phospholipase B1)
- CES1 (carboxylesterase 1)
- SLC27A1 (solute carrier family 27 member 1)
- PNLIPRP2 (pancreatic lipase related protein 2 (gene/pseudogene))
